microRNA set: NONHSAG044451
Species: Homo sapiens
Database: miEAA, NPInter mature

microRNAs (3):
hsa-miR-216a-3p, hsa-miR-3681-3p, hsa-miR-486-3p
